establishment of protein localization to postsynaptic membrane
Homo sapiens, miEAA, miRPathDB GO Biological process mature

microRNAs (4):
hsa-miR-4667-5p hsa-miR-4700-5p hsa-miR-641 hsa-miR-8089
